mRNA 3'-UTR AU-rich region binding (GO:0035925)
Homo sapiens, miEAA, GO Annotations indirect mature

microRNAs (828):
hsa-miR-6831-5p hsa-miR-4700-5p hsa-miR-488-5p hsa-miR-3606-3p hsa-miR-130b-5p hsa-miR-5193 hsa-miR-875-3p hsa-miR-561-3p hsa-miR-7-2-3p hsa-miR-6870-5p hsa-miR-30b-5p hsa-miR-3692-3p hsa-miR-6793-5p hsa-miR-1296-5p hsa-miR-4487 hsa-miR-3940-5p hsa-miR-3649 hsa-miR-4755-5p hsa-miR-144-3p hsa-miR-3120-3p hsa-miR-873-5p hsa-miR-548o-5p hsa-miR-548b-5p hsa-miR-6755-3p hsa-miR-30b-3p
hsa-miR-548ae-5p hsa-miR-6074 hsa-miR-3168 hsa-miR-367-3p hsa-miR-224-3p hsa-miR-98-5p hsa-miR-5700 hsa-miR-6780a-5p hsa-miR-339-3p hsa-miR-4256 hsa-miR-6883-5p hsa-miR-223-5p hsa-miR-6846-5p hsa-miR-519a-3p hsa-miR-6820-5p hsa-miR-552-5p hsa-miR-506-5p hsa-miR-3141 hsa-miR-5698 hsa-miR-130b-3p hsa-miR-6830-3p hsa-miR-578 hsa-miR-4709-3p hsa-miR-6083 hsa-miR-328-5p
hsa-miR-195-5p hsa-miR-4704-3p hsa-miR-5094 hsa-miR-301a-3p hsa-miR-6841-3p hsa-miR-6858-3p hsa-miR-4776-3p hsa-miR-5008-5p hsa-miR-6756-5p hsa-miR-8054 hsa-miR-5688 hsa-miR-219b-3p hsa-miR-4328 hsa-miR-296-5p hsa-miR-6773-5p hsa-miR-4753-3p hsa-miR-944 hsa-miR-6838-5p hsa-miR-8070 hsa-miR-548aj-3p hsa-miR-103a-3p hsa-miR-1343-5p hsa-miR-4716-3p hsa-miR-3916 hsa-miR-548j-3p
hsa-miR-1224-3p hsa-miR-3935 hsa-miR-656-3p hsa-miR-372-5p hsa-miR-4691-5p hsa-miR-6077 hsa-miR-4699-3p hsa-miR-6803-5p hsa-miR-140-5p hsa-miR-889-3p hsa-miR-423-3p hsa-miR-23c hsa-miR-3157-5p hsa-miR-146a-3p hsa-miR-619-5p hsa-miR-4317 hsa-miR-1304-5p hsa-miR-6130 hsa-miR-511-5p hsa-miR-454-5p hsa-miR-218-5p hsa-miR-128-1-5p hsa-miR-26b-5p hsa-miR-6807-3p hsa-miR-5585-3p
hsa-miR-4731-5p hsa-miR-16-5p hsa-miR-4766-5p hsa-miR-7110-5p hsa-miR-335-5p hsa-miR-4803 hsa-miR-7161-3p hsa-miR-7113-5p hsa-miR-8081 hsa-miR-567 hsa-miR-3197 hsa-miR-187-5p hsa-miR-583 hsa-miR-548x-3p hsa-miR-3918 hsa-miR-329-3p hsa-miR-548au-3p hsa-miR-6809-3p hsa-miR-616-5p hsa-miR-548k hsa-miR-548z hsa-miR-200c-3p hsa-miR-4663 hsa-miR-769-5p hsa-miR-1343-3p
hsa-miR-3156-5p hsa-miR-643 hsa-miR-20a-3p hsa-miR-4525 hsa-miR-6511a-5p hsa-miR-6768-5p hsa-miR-4719 hsa-miR-6787-5p hsa-miR-491-5p hsa-miR-4472 hsa-miR-6845-5p hsa-miR-548as-5p hsa-miR-3144-5p hsa-miR-1271-5p hsa-miR-548g-5p hsa-miR-504-5p hsa-miR-6742-5p hsa-miR-520d-5p hsa-miR-5187-5p hsa-miR-5006-3p hsa-miR-208b-3p hsa-miR-6883-3p hsa-miR-921 hsa-miR-3674 hsa-miR-6788-5p
hsa-miR-7113-3p hsa-miR-548ap-5p hsa-miR-3908 hsa-miR-6794-5p hsa-miR-5582-3p hsa-miR-5589-3p hsa-miR-548ar-5p hsa-miR-4742-5p hsa-miR-6890-3p hsa-miR-6777-5p hsa-miR-374a-3p hsa-miR-3620-3p hsa-miR-513c-5p hsa-miR-340-5p hsa-miR-5093 hsa-miR-3125 hsa-miR-511-3p hsa-miR-582-5p hsa-miR-34c-5p hsa-miR-3160-3p hsa-miR-6132 hsa-miR-4789-5p hsa-miR-152-3p hsa-miR-646 hsa-miR-208b-5p
hsa-miR-5683 hsa-miR-7852-3p hsa-miR-6791-3p hsa-miR-877-5p hsa-miR-4694-3p hsa-miR-548an hsa-miR-6834-5p hsa-miR-30c-2-3p hsa-miR-3912-3p hsa-miR-3675-3p hsa-miR-1277-5p hsa-miR-186-5p hsa-miR-30a-5p hsa-miR-6073 hsa-miR-10b-3p hsa-miR-4684-5p hsa-miR-5692c hsa-miR-498-5p hsa-miR-6754-3p hsa-miR-520f-5p hsa-miR-548p hsa-miR-4672 hsa-miR-6728-5p hsa-miR-3619-5p hsa-miR-548f-5p
hsa-miR-6749-3p hsa-miR-4756-5p hsa-miR-31-3p hsa-miR-6742-3p hsa-miR-4766-3p hsa-miR-548w hsa-miR-1275 hsa-miR-125a-3p hsa-miR-3680-3p hsa-miR-342-3p hsa-miR-6856-3p hsa-miR-6797-5p hsa-miR-548a-3p hsa-miR-4744 hsa-miR-2355-5p hsa-miR-4505 hsa-miR-1253 hsa-miR-548h-5p hsa-miR-4782-5p hsa-miR-6777-3p hsa-miR-1264 hsa-miR-148a-5p hsa-miR-6817-5p hsa-miR-126-5p hsa-miR-374b-3p
hsa-miR-375-3p hsa-miR-101-3p hsa-miR-548av-3p hsa-miR-376a-2-5p hsa-miR-128-3p hsa-miR-545-3p hsa-miR-5047 hsa-miR-181b-5p hsa-miR-892c-5p hsa-miR-4295 hsa-miR-1298-5p hsa-miR-943 hsa-miR-1233-5p hsa-miR-153-3p hsa-miR-23b-3p hsa-miR-1911-5p hsa-miR-1286 hsa-miR-6827-5p hsa-miR-1245b-3p hsa-miR-654-5p hsa-miR-6865-5p hsa-miR-204-3p hsa-miR-937-5p hsa-miR-6765-5p hsa-miR-548x-5p
hsa-miR-216a-3p hsa-miR-4795-5p hsa-miR-5579-5p hsa-miR-6825-5p hsa-miR-3973 hsa-miR-6877-5p hsa-miR-671-5p hsa-miR-548aq-3p hsa-miR-3140-3p hsa-miR-142-3p hsa-miR-548s hsa-miR-449b-5p hsa-miR-652-3p hsa-miR-4703-3p hsa-miR-555 hsa-miR-25-3p hsa-miR-6730-3p hsa-miR-3150a-3p hsa-miR-7150 hsa-miR-627-5p hsa-miR-411-3p hsa-miR-6881-3p hsa-miR-6836-3p hsa-miR-1322 hsa-miR-3942-5p
hsa-miR-302c-5p hsa-miR-6728-3p hsa-miR-7111-5p hsa-miR-548aw hsa-miR-30d-3p hsa-miR-145-3p hsa-miR-148b-5p hsa-let-7e-5p hsa-miR-548l hsa-miR-362-3p hsa-miR-1301-3p hsa-miR-99a-5p hsa-miR-7109-3p hsa-miR-3194-5p hsa-miR-581 hsa-miR-335-3p hsa-miR-548au-5p hsa-miR-558 hsa-miR-2681-5p hsa-miR-6805-5p hsa-miR-6134 hsa-miR-424-5p hsa-miR-3616-3p hsa-miR-922 hsa-miR-299-3p
hsa-miR-21-5p hsa-miR-4481 hsa-miR-3690 hsa-miR-16-2-3p hsa-miR-5692a hsa-miR-3174 hsa-miR-627-3p hsa-miR-4668-3p hsa-miR-548h-3p hsa-miR-6889-5p hsa-miR-495-3p hsa-miR-1260a hsa-miR-3152-5p hsa-miR-548at-5p hsa-miR-6754-5p hsa-miR-337-3p hsa-miR-7-1-3p hsa-miR-602 hsa-miR-605-3p hsa-miR-3927-3p hsa-miR-8055 hsa-miR-548d-5p hsa-miR-613 hsa-miR-5582-5p hsa-miR-3182
hsa-miR-658 hsa-miR-4643 hsa-miR-520h hsa-miR-4495 hsa-miR-371a-5p hsa-miR-3192-3p hsa-miR-548ao-5p hsa-miR-197-3p hsa-miR-6829-3p hsa-let-7b-5p hsa-miR-7112-5p hsa-miR-4729 hsa-miR-575 hsa-miR-1908-5p hsa-miR-3615 hsa-miR-196a-5p hsa-miR-6499-3p hsa-miR-3944-5p hsa-miR-379-3p hsa-miR-548c-3p hsa-miR-6859-5p hsa-miR-423-5p hsa-miR-93-5p hsa-miR-302f hsa-miR-151a-3p
hsa-miR-1295b-3p hsa-miR-6793-3p hsa-miR-6785-5p hsa-miR-548j-5p hsa-miR-569 hsa-miR-6125 hsa-miR-548n hsa-miR-25-5p hsa-miR-320a-3p hsa-miR-5681a hsa-miR-3616-5p hsa-miR-182-5p hsa-miR-548e-3p hsa-miR-1468-3p hsa-miR-656-5p hsa-miR-4665-5p hsa-miR-6127 hsa-miR-8064 hsa-miR-4785 hsa-miR-1255b-5p hsa-miR-6783-3p hsa-miR-1193 hsa-miR-215-5p hsa-miR-3689b-3p hsa-miR-4763-3p
hsa-miR-6874-3p hsa-miR-513c-3p hsa-miR-6766-5p hsa-miR-6819-3p hsa-miR-3191-3p hsa-miR-4308 hsa-miR-125a-5p hsa-miR-4263 hsa-miR-219a-2-3p hsa-miR-3660 hsa-miR-6128 hsa-miR-548a-5p hsa-miR-92a-1-5p hsa-miR-5585-5p hsa-miR-5787 hsa-miR-6129 hsa-miR-6882-3p hsa-miR-1249-5p hsa-miR-6804-5p hsa-miR-3151-5p hsa-miR-4323 hsa-miR-3976 hsa-miR-92b-3p hsa-miR-6828-3p hsa-miR-371b-5p
hsa-miR-4761-5p hsa-miR-4773 hsa-miR-6731-5p hsa-miR-15a-5p hsa-miR-939-5p hsa-miR-1252-3p hsa-miR-363-3p hsa-miR-4463 hsa-miR-181b-2-3p hsa-miR-181a-5p hsa-miR-3689a-3p hsa-miR-4306 hsa-miR-376a-5p hsa-miR-449a hsa-miR-548y hsa-miR-4650-3p hsa-miR-4714-5p hsa-miR-548ay-5p hsa-miR-4509 hsa-miR-93-3p hsa-miR-4685-5p hsa-miR-6875-3p hsa-miR-3619-3p hsa-miR-939-3p hsa-miR-4676-5p
hsa-miR-4526 hsa-miR-7111-3p hsa-miR-27a-3p hsa-miR-136-5p hsa-miR-942-5p hsa-miR-548bb-5p hsa-let-7c-5p hsa-miR-6837-3p hsa-miR-548d-3p hsa-miR-484 hsa-miR-1226-5p hsa-miR-1299 hsa-miR-6506-5p hsa-miR-4282 hsa-miR-6778-3p hsa-miR-3667-3p hsa-miR-548c-5p hsa-miR-3926 hsa-miR-1237-5p hsa-miR-17-3p hsa-miR-7110-3p hsa-miR-5197-3p hsa-miR-6510-5p hsa-miR-5190 hsa-miR-6724-5p
hsa-miR-34a-5p hsa-miR-4731-3p hsa-miR-6758-5p hsa-miR-516b-3p hsa-miR-24-3p hsa-miR-125b-5p hsa-miR-532-3p hsa-miR-624-3p hsa-miR-192-3p hsa-miR-6751-5p hsa-miR-4745-5p hsa-miR-526b-5p hsa-miR-1913 hsa-miR-382-5p hsa-miR-324-3p hsa-miR-3691-3p hsa-miR-6778-5p hsa-miR-4801 hsa-miR-3133 hsa-miR-6133 hsa-miR-7109-5p hsa-miR-5685 hsa-miR-6752-3p hsa-miR-107 hsa-miR-3074-5p
hsa-miR-1238-3p hsa-miR-454-3p hsa-miR-34c-3p hsa-miR-6774-5p hsa-miR-3934-5p hsa-miR-346 hsa-miR-4722-5p hsa-miR-205-5p hsa-miR-3175 hsa-miR-5010-5p hsa-miR-19b-3p hsa-miR-6856-5p hsa-miR-4747-5p hsa-miR-3192-5p hsa-miR-6805-3p hsa-miR-5706 hsa-miR-95-5p hsa-miR-548f-3p hsa-miR-3163 hsa-miR-3978 hsa-miR-8485 hsa-miR-204-5p hsa-miR-1298-3p hsa-miR-1245b-5p hsa-miR-940
hsa-miR-5699-5p hsa-miR-559 hsa-miR-802 hsa-miR-6792-3p hsa-miR-33b-5p hsa-miR-5580-3p hsa-miR-4723-5p hsa-miR-519b-3p hsa-miR-8061 hsa-miR-4270 hsa-miR-8063 hsa-miR-506-3p hsa-miR-4768-5p hsa-miR-548aq-5p hsa-miR-206 hsa-miR-4522 hsa-miR-4529-5p hsa-miR-1180-3p hsa-miR-3613-3p hsa-miR-4693-3p hsa-miR-141-3p hsa-miR-148a-3p hsa-miR-548ad-5p hsa-miR-548ac hsa-miR-211-5p
hsa-miR-3161 hsa-miR-670-3p hsa-miR-6811-5p hsa-miR-663a hsa-miR-6732-5p hsa-miR-607 hsa-miR-6769b-5p hsa-miR-412-3p hsa-miR-212-3p hsa-miR-6781-5p hsa-miR-6801-3p hsa-miR-4698 hsa-miR-6799-5p hsa-miR-6848-5p hsa-miR-6732-3p hsa-miR-513a-3p hsa-miR-3190-3p hsa-miR-6760-5p hsa-miR-410-3p hsa-miR-548v hsa-miR-6895-5p hsa-miR-7162-5p hsa-miR-6815-5p hsa-miR-764 hsa-miR-6734-5p
hsa-miR-185-5p hsa-miR-1538 hsa-miR-4745-3p hsa-miR-5692b hsa-miR-8089 hsa-miR-33a-5p hsa-miR-6721-5p hsa-miR-128-2-5p hsa-miR-30a-3p hsa-miR-6071 hsa-miR-4653-5p hsa-miR-194-5p hsa-miR-19a-3p hsa-miR-4667-5p hsa-miR-4504 hsa-miR-1251-3p hsa-miR-6814-5p hsa-miR-30c-1-3p hsa-miR-1248 hsa-miR-5007-5p hsa-miR-20a-5p hsa-miR-510-3p hsa-miR-548az-5p hsa-miR-6810-3p hsa-miR-542-5p
hsa-miR-516a-3p hsa-miR-7702 hsa-miR-184 hsa-miR-3668 hsa-miR-4769-3p hsa-miR-6877-3p hsa-miR-5586-3p hsa-miR-6842-5p hsa-miR-6734-3p hsa-miR-6752-5p hsa-miR-9500 hsa-miR-149-3p hsa-miR-18a-5p hsa-miR-6165 hsa-miR-577 hsa-miR-520a-3p hsa-miR-548ak hsa-miR-6852-5p hsa-miR-3692-5p hsa-miR-139-3p hsa-miR-190a-3p hsa-miR-217-5p hsa-miR-9-5p hsa-miR-297 hsa-miR-4778-5p
hsa-miR-548bb-3p hsa-miR-6792-5p hsa-miR-4720-3p hsa-miR-516b-5p hsa-miR-3148 hsa-miR-181b-3p hsa-miR-513a-5p hsa-miR-373-5p hsa-miR-4491 hsa-miR-3185 hsa-miR-3977 hsa-miR-4716-5p hsa-miR-3142 hsa-miR-761 hsa-miR-6779-5p hsa-miR-4314 hsa-miR-1225-3p hsa-miR-4781-5p hsa-miR-92b-5p hsa-miR-193a-3p hsa-miR-1237-3p hsa-miR-5002-5p hsa-miR-382-3p hsa-miR-4753-5p hsa-miR-576-5p
hsa-miR-8085 hsa-miR-301b-3p hsa-miR-942-3p hsa-miR-96-5p hsa-miR-4646-5p hsa-miR-4480 hsa-miR-3922-5p hsa-miR-6757-3p hsa-miR-448 hsa-miR-548g-3p hsa-miR-4510 hsa-miR-615-3p hsa-miR-877-3p hsa-miR-744-5p hsa-miR-6853-3p hsa-miR-6873-3p hsa-miR-6780a-3p hsa-miR-623 hsa-miR-6837-5p hsa-miR-124-3p hsa-miR-548e-5p hsa-miR-652-5p hsa-miR-1324 hsa-miR-4775 hsa-miR-4721
hsa-miR-548aj-5p hsa-miR-4644 hsa-miR-5581-5p hsa-miR-202-5p hsa-miR-4717-3p hsa-miR-4736 hsa-miR-548ax hsa-miR-3910 hsa-miR-6832-3p hsa-miR-214-3p hsa-miR-6884-3p hsa-miR-30e-5p hsa-miR-6719-3p hsa-miR-548ab hsa-miR-4286 hsa-miR-4632-3p hsa-miR-4739 hsa-miR-183-5p hsa-miR-548av-5p hsa-miR-1273h-5p hsa-miR-651-3p hsa-miR-3714 hsa-miR-132-3p hsa-miR-497-5p hsa-miR-5196-5p
hsa-miR-15a-3p hsa-miR-1252-5p hsa-miR-30d-5p hsa-miR-1255a hsa-miR-4682 hsa-miR-3921 hsa-miR-6798-5p hsa-miR-514b-5p hsa-miR-4762-3p hsa-miR-548am-3p hsa-miR-522-3p hsa-miR-548am-5p hsa-miR-590-5p hsa-miR-466 hsa-miR-1260b hsa-miR-3648 hsa-miR-548ae-3p hsa-miR-4257 hsa-miR-3664-5p hsa-miR-8084 hsa-miR-635 hsa-miR-4441 hsa-miR-4297 hsa-miR-100-3p hsa-miR-29a-3p
hsa-miR-4690-3p hsa-miR-222-3p hsa-miR-376b-3p hsa-miR-4668-5p hsa-miR-92a-2-5p hsa-miR-29b-3p hsa-miR-140-3p hsa-miR-421 hsa-miR-3123 hsa-miR-193b-3p hsa-miR-6507-5p hsa-miR-210-3p hsa-miR-1-3p hsa-miR-6878-5p hsa-miR-7-5p hsa-miR-548as-3p hsa-miR-586 hsa-miR-548i hsa-miR-122b-5p hsa-miR-92a-3p hsa-miR-5011-5p hsa-miR-7160-3p hsa-miR-208a-5p hsa-miR-30e-3p hsa-miR-155-5p
hsa-miR-146a-5p hsa-miR-1910-3p hsa-miR-4795-3p hsa-miR-4799-5p hsa-miR-3681-3p hsa-miR-4281 hsa-miR-149-5p hsa-miR-4524a-3p hsa-miR-3614-3p hsa-miR-17-5p hsa-miR-30c-5p hsa-miR-6836-5p hsa-miR-5691 hsa-miR-6750-5p hsa-miR-3686 hsa-miR-6769a-5p hsa-miR-7156-3p hsa-miR-6873-5p hsa-miR-6762-5p hsa-miR-4760-5p hsa-miR-5088-3p hsa-miR-6822-5p hsa-miR-4447 hsa-miR-4420 hsa-miR-3919
hsa-miR-221-3p hsa-miR-181c-5p hsa-miR-491-3p hsa-miR-6838-3p hsa-miR-2115-5p hsa-miR-4276 hsa-miR-193b-5p hsa-miR-4776-5p hsa-miR-6868-3p hsa-miR-195-3p hsa-miR-376a-3p hsa-miR-6126 hsa-miR-192-5p hsa-miR-590-3p hsa-miR-1321 hsa-miR-6795-5p hsa-miR-520g-3p hsa-miR-103a-2-5p hsa-miR-524-5p hsa-miR-548t-5p hsa-miR-1207-5p hsa-miR-6504-3p hsa-miR-27b-3p hsa-miR-6817-3p hsa-miR-6771-3p
hsa-miR-6833-3p hsa-miR-6812-3p hsa-miR-4499 hsa-miR-548ah-3p hsa-miR-4493 hsa-miR-4507 hsa-miR-6888-5p hsa-miR-3194-3p hsa-miR-6847-5p hsa-miR-573 hsa-miR-505-5p hsa-miR-33a-3p hsa-miR-3646 hsa-miR-7106-5p hsa-miR-6796-5p hsa-miR-181d-5p hsa-miR-148b-3p hsa-miR-6124 hsa-miR-32-5p hsa-miR-337-5p hsa-miR-513b-5p hsa-miR-3121-3p hsa-miR-3662 hsa-miR-4657 hsa-miR-548az-3p
hsa-miR-519c-3p hsa-miR-3928-3p hsa-miR-625-5p hsa-miR-548ar-3p hsa-miR-4789-3p hsa-let-7a-5p hsa-miR-6089 hsa-miR-208a-3p hsa-miR-3666 hsa-miR-5003-3p hsa-miR-6511b-5p hsa-miR-2277-3p hsa-miR-4728-5p hsa-miR-1227-5p hsa-miR-4666a-5p hsa-miR-26a-5p hsa-miR-377-3p hsa-miR-6756-3p hsa-miR-15b-5p hsa-miR-541-3p hsa-miR-6763-5p hsa-miR-6885-5p hsa-miR-4703-5p hsa-miR-6887-5p hsa-miR-4635
hsa-miR-495-5p hsa-miR-130a-3p hsa-miR-3689c
